Disease: Bowen-Conradi syndrome
Species: Homo sapiens
Database: Alliance of Genome Resources disease annotations
Description: A syndrome that is characterized by growth delays, failure to thrive and malformations of the head and face that results in infantile death, has material basis in homozygous mutation in the EMG1 gene on chromosome 12p13.
Identifier: DOID:0050684
Synonyms: Bowen-Conradi Hutterite syndrome; Bowen Hutterite syndrome; BWCNS
Parent terms: is a autosomal recessive disease; is a syndrome; is a Fetal Growth Retardation; is a Psychomotor Disorders
Evidence codes: IAGP association of genotype and phenotype; IEA electronic annotation

Associated genes (1):
- EMG1 (EMG1 N1-specific pseudouridine methyltransferase): implicated via orthology, IEA based on EMG1 (Sce), Emg1 (Mmu) | implicated, IAGP
